# PPARG (peroxisome proliferator activated receptor gamma) (part 3 of 4)

Organism: Homo sapiens
Source: TFLink, small- and large-scale evidence

Targets, continued:
HNRNPF MEMO1 NAMPT PIR LARGE2 DNAJC14 HPN TXNDC9 SERPINA1 PARG GMPR2 ZNF792 CMTR1 KDM3A NR2F2 POLR3F SEC22B ZNF623 PLXNA3 PDAP1 GSR STAB2 MLPH PDE5A KAZN
FANCL KBTBD3 FYB2 CSTB SLC3A2 CDC42SE2 VAMP2 KNG1 GFM1 ENTREP3 TUBA1C GDAP2 COQ2 RTL8B ITGA11 SMU1 ZNF528 ERAP2 HADH PLXDC1 UGT2B28 SERINC1 BEND6 GLIS3 IFNA8
PTBP3 VPS18 RPL36A CAP2 ALOXE3 SLC1A5 CHRNB1 DENND5B WASF1 CAMK1D MCF2L2 MIOS ZDHHC12 NDUFA8 CRYGN NCOA5 ZKSCAN1 HLCS SNRPN PODNL1 ATP6V0D2 DDX50 SERTAD4 RAB31 ELMO1
PIGO LAMTOR5 PTP4A2 TSSK6 UGT1A7 PCDHB7 EMC9 SLC66A1LP TMEM156 ADSS1 IGLV3-1 EHD2 TUSC1 VCL TMPRSS5 CCDC3 SEPTIN5 HYPK TMEM132A MFN1 XRCC2 TPST1 WDR59 EFNB2 ANXA1
RPUSD4 ABHD13 TIGIT FGF7 DENND6B PANO1 SAC3D1 GOT1 NDUFA11 ZNF766 ZNF510 PLAAT3 CABP7 UACA PON3 PTPN13 SLC25A11 ADO TMEM198 IFNGR1 PGBD3 GBP1 PPM1N IGDCC4 SORD
HPX CCNC ZMAT1 ABTB2 RASL10A RWDD2B DNAJC4 ANO9 RPS6KA1 RBM20 ZCCHC10 ZC3H12D DENND4A PSIP1 B3GLCT PTGER3 IFT38 BRPF3 C9orf43 NDUFC2 POLR2G SNX5 SGK1 RPA1 HOMEZ
SHC1 FAM182B SSTR3 ABCB11 CLDN1 HAAO SUPT3H PIAS2 CDK2AP2 CATSPERG DCUN1D5 SHMT2 TRBV6-6 LBHD1 DSN1 SPMIP6 TRABD ABCD4 PROS1 GMFG SLC35F6 WAS LYPLAL1 ZBTB12 CDK1
SCN1B CLSTN2 ZNF433 ZDHHC16 GFRA1 EFR3B KATNB1 NIF3L1 CBX7 F3 YDJC DDX51 MBNL1 ZMYM4 SIVA1 RPS11 UQCR11 PRR23A MMP25 TCTN2 TIFA AGPAT2 SRP72 LY6G6E USP8
TP53BP2 SYP PRKAG1 NYX TNFRSF10D ACSS3 RPL32 ARPIN SF3A1 PLLP COMMD10 CD300E PCBP3 AP3B2 LRRC7 OTOGL RALGAPB LAMTOR3 TTC27 HNRNPAB CALM1 DUSP14 FAM114A1 WWP1 ARPC1B
OR7D2 SMG1 FHOD1 RAB6A COMMD7 ZFHX4 DNER DIMT1 ZFAND4 MT1F EEF1E1-BLOC1S5 DYNLL2 MGME1 SLC39A3 FASTKD3 IMPDH2 DLEU7 TMOD1 CNNM3 RIMS3 ANKRD46 CLDN16 SYNE4 NOD1 ZNF26
DPP4 BLTP1 CHID1 C17orf107 CHST1 PGC NAA25 ADH5 SLC33A2 ID1 IL5 TAT CHURC1-FNTB DUSP5 CDKL4 WEE1 SOWAHC PCSK1N PITPNM2 ACOT8 HSD17B8 LAYN TMEM86A SH2D4A MYO6
GRIP1 GNPDA2 METRNL PRKCG TMEM242 RNASEK-C17orf49 MROH2B ZFP41 H3C1 CRELD2 ALG9 LDHAL6B UROS NOX1 ZNF578 KEL TXNDC8 DDIT3 FUNDC1 PLEKHA7 GPSM3 SLC35C1 CEP89 DCXR MRTO4
SINHCAF RPL35A KCNJ2 MUS81 SWAP70 RFX5 GRIFIN DOK3 SDHAF1 NHERF1 MRPL40 HACL1 YEATS4 LCE2A EIF3J SPRR1B APLNR MORC2 GLRA2 BLZF1 IL18R1 C6orf89 ZSCAN10 DUOX1 PUS10
KCNG1 KCNH1 SSC4D SEM1 OR52W1 NFKBIB SMC6 SMPDL3B GPR33 ACSM5 FUNDC2 CTDSPL2 PXK CADM3 IFT20 IPO5 CCDC13 MTURN CCNDBP1 CACNB1 KLF6 TEX22 SFXN2 MTMR2 DIRC1
TMEM141 DAB1 TLR5 TLK2 APLF FECH CNIH3 ANG RAB21 ZNF788P PNPLA2 MRPS31 AIG1 C16orf46 OPRL1 CABLES1 ZIM2 ZKSCAN8 NFIB SAFB PWP1 DNAJB8 NFXL1 ISG15 CYP7A1
PDE1B NBEAL1 BICD1 SCIMP SNRK NDRG2 METTL15 AP3M2 LAMA4 OR9A4 MST1R TCEAL3 TOP6BL ARHGAP33 COL4A4 PCDHB10 GTF2H2C IQCJ MCUR1 TEX2 FBXL5 ZCCHC17 INTU HABP4 NIN
RPL27 TMEM221 SPIN3 WWC1 VGF PC COX18 STEAP3 RNF181 HUS1 SGK3 MIIP GNAQ PROX1 SNX8 SPAM1 MRPL21 ATP2B4 ANKRD7 ITPRID2 RAPGEF2 ZNF438 AP1G2 METTL25 APOBEC3F
RIGI LSM1 ZBTB25 CELA3A EXOG MITD1 LHX1 RPH3A DCAF16 FBLL1 NDUFA9 MYOG SEMA6B MELTF CENPO PRPF39 GORASP2 SENP8 AXL TMEM18 PROCA1 FTO ITGB2 MICALL1 PTPRF
H2AC7 EIF1B HSPA12A COA1 ANKRD10 PARVA FAF2 EYA1 ECHS1 TRPM7 BRWD3 REEP1 SCAMP4 PPAN PLXNA2 TSC22D4 WDR75 BPI USP28 IKZF2 SDF2 ZNF672 ANKRD13C KLHL2 DMWD
MMAB CLK1 BYSL SNX27 TMEM203 MROH9 REEP3 SCNN1D SLC12A2 MTHFD1 HIF3A DPF2 SRGAP3 CBX3 MAF1 SETX CCDC184 CSN1S1 SYMPK PIWIL2 CIT TSC22D2 PCSK1 GALK1 MXD4
SPG11 RHOU FTH1 ENAM PAM MLH3 AFG2B TNFRSF9 SH3RF2 RUSC2 STK24 NEMF TIMM50 KATNA1 MYOC SEC22A RAB10 S100A10 UBE3C TMEM132B MYO1E FYB1 ESRP2 FUT1 ART3
NANP CDH7 CCL20 SLC35G4 EDEM3 AURKB CBR1 TCEAL1 RMI2 RSPH14 TIAL1 MOG AGO2 EPHB1 PHF20L1 MCM9 ADGRL4 RP1L1 RMND5B TOP2A FASTK CXCL17 TNRC6B TBL1XR1 RASSF7
ANKRD35 MTIF3 ATAD5 VPS29 ERAL1 APOLD1 DPYSL5 CAPZA2 ERC2 EDA2R PAK4 CENPE CARNS1 PTAR1 ARL16 CDC123 PRORP NYNRIN SERPINB7 BMS1 AIP ADAM32 UBN2 SIAH2 CUL1
LY6G5C STIMATE PCGF1 RPS9 TMED6 TBC1D10B IDS TXNIP IER5L CRTAP MRAP EARS2 LMNB1 RO60 ZNF215 ABCC5 RPRD2 MTFR1L PIP5K1A CD1B ZFP36 PCDHB5 CFAP44 GCNA CCDC74A
ARID4A GOLM1 KPNA6 EDN1 SUCLG2 TAF2 TMEM106B FOS PES1 CD82 GPX8 IGSF23 CEACAM4 KCND2 ACTN1 CIP2A CFAP107 TOMM40 ALKBH1 MS4A18 TRAV20 TMCO6 RTL8A MESP2 GABARAP
SULT2B1 TM4SF19 CNKSR3 ANKZF1 PPIL2 ECE1 KLHDC2 SPATA31F3 TSNAX-DISC1 PFKP SETMAR SASH1 GPATCH8 PRSS3 LRRC4B TMEM181 CDKN2D NOL11 BET1 RNF182 OBSL1 EIF2AK4 SLC25A32 HTR1E GPS1
CHMP1B RNF32 OR2S2 FJX1 TCP11L2 TOR4A SPATA2 CUL7 COG1 UBAP2L FUBP1 TFB1M GZMK CLCN4 NUDT19 IFNL2 LCOR UNC45A MYDGF JAML CFAP97D1 FABP4 CCDC148 RELCH VCAN
TRIM37 C3 MRPS27 ZFAND3 UQCRH PDIA6 PCDHGC3 YIPF6 POGLUT2 MGP MTO1 TSFM FBXO34 CCDC106 DDX60L HEATR4 SLC26A6 BLMH TCOF1 SUGP1 FAM135A MT-CO2 PYCR3 DBI NCAPH2
RCC1L ANGEL1 SLC16A10 RABL6 CLEC1A AKR1E2 GLRA3 EDRF1 LZIC NOTCH1 PAX1 TEPSIN PEX11A ARHGAP17 NSUN4 GALR2 COPS9 SLC25A42 ARHGAP45 BLCAP NCBP2 EYA4 BOLA3 C4orf33 PITPNM3
UGT1A9 HGF CPNE4 TTC14 LAX1 TMEFF2 LRRIQ1 PTH1R CALHM4 MRPL9 YIPF2 ATF3 NDUFS8 MICAL2 SPDL1 IFI16 GOLGA3 YBX3 SACM1L TRPM1 IL18RAP NIPAL1 UCK1 EAPP CLEC17A
GAS2L3 KIF18A IZUMO2 RBM15 NINJ2 CPNE1 B3GALNT2 SMIM14 DPYS RTEL1-TNFRSF6B RAB7A CCL15-CCL14 GLDC SLC38A4 PCDHB13 IKBKB SEPTIN12 SH2D5 BANF1 PREX2 EDEM1 RPL23 ALKBH5 PRPF38B TMC3
PAEP CTNND2 MAP2K1 TTLL11 RAPGEFL1 TRIM22 SOWAHD TMEM26 NEURL3 MYO3B MIGA2 SUZ12 PRDM10 PDXP NABP2 C7orf25 FAM184A DAXX IL1B CCT5 KIF5A FLOT1 IDNK DCPS RUFY4
FOXJ3 SLC12A1 CALHM6 PEAR1 LMBR1 SUPT20H ELOVL7 NBEA AGFG1 C19orf44 EIF1AY SLC25A10 PURA HSPA13 TMEM217 RAB3C NDUFV1 EBNA1BP2 KCNK9 LHFPL6 TRIP10 NUDT22 IL17D PEX5L LEPROT
SNED1 PAPSS2 UGT2B10 IGLV3-19 MTMR1 GNAL C1orf50 ZNF197 NECAP1 CFAP65 CHN1 AGMO ME2 OSM HEPACAM TMEM256-PLSCR3 CDKN2AIP CTXN2 P2RX3 LIN9 H1-5 SPSB3 KAT2A TM9SF3 MCHR1
ECHDC1 SPATA22 TDRD12 MUCL1 ANKRD52 ZNF347 PTMA TRIM21 ZNF544 MAGI1 TMEM212 HACL2 NHSL3 CCDC134 BEND3 TMEM258 FEZ2 NUP54 SLC38A6 SMTN RFC3 ZUP1 FAM3D TARM1 ATG9A
NUP205 ITCH USP12 UGT1A6 SH3BP5 OR4C6 FNDC4 PHLDA2 ATAD1 FXYD1 LYSET ADCY7 ARGLU1 RAB15 TRIQK CD74 EPS15 ARHGAP21 C22orf39 TMEM176B NAPEPLD PLEC SPRTN MMD LRTM3
SKA1 NKX6-3 DPY19L1 GTF2I ADD3 B3GNT8 BFAR TIFAB C1orf167 PYGB EIF2S1 RAB5A FAM221A GALNTL5 GSAP YPEL3 PPP1R3D MIER1 PIERCE1 MTRNR2L4 MCOLN2 FLT4 DKC1 MSR1 PFN4
AP5M1 UFM1 DEPDC5 OBSCN UPP2 FAM32A TTC28 SH3BGRL2 RASAL1 SAFB2 HRH4 DYRK1B ERCC2 KMT5C DOCK1 TTC7B CEP57 HERC5 GLIS2 SEMA4G GRWD1 POC1B ASIC2 LDLRAD4 CYP46A1
YRDC PFDN6 ABRACL C16orf54 CBLL1 EIF2D VKORC1 CHEK1 UGT8 SSPN MAP3K8 MRGPRX4 IPMK PHAF1 RCCD1 ITGA10 GAREM2 ELMO3 RXFP4 GPBAR1 NAA80 CSNK2A3 ISOC1 HECTD3 PIH1D2
SIRT1 ACAD9 TMEM161A USF2 RRP8 IQCE GNG8 CENPL EGF SUMO3 FRMPD4 OR10Z1 MET ACSL1 FAM174C MYOM3 CFAP100 YBX2 GLIPR2 SLC40A1 MYB ADGRG4 DHRS7 SDAD1 RTL6
PARP2 C1orf232 FAM216A ACKR3 ARHGAP42 CYP2B6 ZNF587B PPFIBP1 CCDC169 MARS2 USP15 DMXL2 ZNF45 KRT19 UNC80 AMD1 VWA2 UCKL1 SLC22A23 MED8 SFXN5 EPM2A CTNNA1 DYNC2I2 TPPP3
KMT2E OXSM XPO4 TFF1 OGFOD1 ZNF662 ELOB PLEKHB2 PAF1 UCP1 RPL10 PPP4R1 TMCO5A MAEL TSSC4 ZNF782 EBP AP3S2 ZBED8L PLIN2 ARPP21 CYP4F2 HMX2 ZFYVE1 PNOC
PRR16 COL7A1 COPB1 CDS2 ZNF16 DCBLD1 PTBP1 TSR3 CNTRL SRP14 SKAP1 SNAPC3 ALDH5A1 CDR2L RXYLT1 NUP214 AGO3 TRAF3IP3 ZNF280A HELLS MUC1 TMEM150B NDUFA10 TFEC NTHL1
CHMP4A ATP5F1C LIX1L ADGRE5 METTL2A PLSCR2 MRPS5 GASK1B SMYD5 HMGN5 CRB3 INPP5A SMARCD1 MRGPRE ZFP36L2 SAP130 SLC9A5 GSDMD POLR2K ASCC3 PITPNC1 CLPTM1 ISYNA1 TCIRG1 MRPS25
HK2 VRK3 EHF CLDN4 KIF18B MAMDC2 C5orf47 ZNF318 CPNE2 MUC3A DLK1 TARBP2 GPKOW SIMC1 CCDC196 UBL4B METAP2 DSC2 DDX59 CYP2R1 CDKN1A SPC25 WDR31 CCDC154 DNAJB9
FASN AGO4 PCDHGA12 SAYSD1 IL17RE NTRK2 EXD3 SLC25A29 CCDC191 SLC4A1AP TBC1D17 PLA2G12A SLC30A1 TM7SF3 PGA5 TBC1D10A ANKHD1-EIF4EBP3 APOF UPK1B SPTBN1 COLQ FAM120C BAG4 ZNF709 KPNA2
ENSA LEMD1 ACTN2 SCNM1 CD151 SRCIN1 H2BC11 STMND1 LACC1 PPP3CB FBLN2 SULT6B1 MYOCOS TOR2A P2RX5 USP46 LANCL2 MLYCD ATP13A5 VSX1 BCKDK ZNF410 ENTR1 OSGIN1 DZIP1L
WIPF2 PTPRD APOC1 ORMDL1 SPIC ANKS6 CASP6 RPL18 MEOX2 RB1CC1 HLA-DQB2 HINT2 P2RX7 SCRN3 G3BP2 UBE3A KDM5A KLRG2 AIF1 SMARCA5 LCORL LEMD2 PRMT1 BSX GAP43
EIF4G1 PCGF5 TOGARAM1 SETD1B SMIM8 AKAP12 PAIP2B LONP2 NEK4 HIPK2 PRICKLE2 ATP10A NDC80 EXOSC1 DCTN6 UQCRHL ZNF444 CNIH2 MRPS9 CERS1 EIF2A GRHL2 SLU7 IGHV1-45 CD9
TOB1 IMPA2 ALDH1A3 FIBIN P4HA2 CCL2 PPM1J PUM2 APOBEC1 TIRAP PSMA1 COL3A1 TBL2 CHL1 PCDH9 C5orf34 LTC4S STPG2 MYO5C TYW1 RPA2 NOBOX TMA16 ITGB1BP2 TARBP1
GNL2 ELF1 ADGRL3 ITIH6 MRGPRF ADCY1 NEURL1 PHF20 TMEM205 FBXL14 GEMIN5 RPN1 AP4S1 LARS2 HYAL2 TRGJP1 ITGB5 MCU PREPL PHC1 NECTIN2 PARP10 SEC61A2 APP ALPK1
LRWD1 PCARE CDC14B OR8B3 LPCAT1 WDR86 SHB ARPIN-AP3S2 GABRG2 TRMO ZIC4 ABCC4 MSLN CYP1B1 DOK5 SEC63 SLC52A1 SUGP2 TRA2B DISP2 INPP5E BANK1 ERO1B DBF4 CLTCL1
TMEM94 ZBTB8A FSCN2 ADAP2 SRSF1 MAPK1IP1L BRSK2 LGI4 RPS27A RPL39L CCDC50 IFI27L1 GALNS ZMYND11 DRD3 CABLES2 DPH1 GFPT1 TSPAN12 ABCA13 SF3B3 GORASP1 TRAPPC6B RUNX2 DDX11
SLC41A3 ADCK5 PRSS8 SLC29A4 CMKLR1 FIGLA SH3BGR PDZK1IP1 CD34 RPL36AL MT2A SLC26A5 SLC27A5 PDK3 RSAD1 IGKC B9D1 RUNDC1 TRAJ49 ARAP3 DEGS2 KIRREL2 RIMS1 CLNK ZNF695
DEUP1 MMP1 TRGV9 PRPF6 BBX ZNF589 RDH11 HIGD2B CCDC77 CACFD1 IL6 SYS1-DBNDD2 AK3 ACSS1 SYCP1 PRPF38A GRK5 KLHDC8B NRAS SAXO1 SCD TAF1B TRBV20OR9-2 SLC17A8 MPZL3
RTF1 ZNF830 NICN1 LRRFIP2 ZNF233 ELAVL4 IFI27L2 TBC1D29P ARID5B ZNF764 GNB1 OAS2 GUF1 OBSCN-AS1 DCAF4 ASH1L SYNE3 ZNF8 PRDM1 ASTN2 FAT4 PKD2 ADISSP TUSC2 RBFOX3
EFCAB3 ARL9 ULK2 SDCBP ZNF646 MDM4 DCAF17 XKRX FAM161A ZNF843 NKAIN2 SCAF11 KLHDC8A ACAA2 AK1 ELF5 ATL1 CDK10 ITGA9 FGFR2 SPATA4 AMT TOMM20 RNFT1 CTPS2
CAMK2N1 NLE1 XKR8 PTK7 ARID3B RUVBL1 PSMC6 ETV1 RTN1 PLET1 POLR1C PRDM6 SYT5 FAM131C PIP4K2B USB1 BSN PKD2L2 FAM25A CHM TRIM62 MMP19 XPNPEP2 ASXL3 REEP2
PLCZ1 ADAMTSL3 ITPRIPL1 KYAT1 BEST4 MACF1 LINC02898 APEX1 RAB20 KLLN RAB9A MEA1 SCAMP3 CTSA RAD23A ZNF302 HACD1 RNASEK WDR5 SMG8 CCL1 MMP2 FBN2 MARF1 VAMP3
LHPP MAF SIGIRR KCNIP1 TRAF3IP2 AZU1 PSPH SPOCK3 NXPE2 ZNF490 TPH2 NPTN SOAT1 VPS39 CEP85 BSPRY SEPTIN9 TLCD5 FOXN4 OSBPL9 BCAT1 BASP1 ECT2 ZNF285 RADIL
HOXA6 SLC31A2 CCNT1 GCC1 HSPA2 HSD17B1 CDC25B VSIG4 C6 CENPS ZNF585A PURB TMEM230 MAFG XDH KCNN3 MDH1 NUPR2 SNAP23 SIRAL1 PTK2 MARK4 MSH5 GPNMB ZNF281
GEMIN2 CFHR4 ERICH3 ZNF25 SEC23B CDH15 PODN WDR3 PPIL4 GTF2H3 SPTSSA C10orf143 CPOX PERP COMMD3 CEND1 GOLGA7 SRPX2 DMRTA1 DGKI LONRF3 ANGPTL6 GRM2 TOX2 SAT2
TPBG SLC17A3 PPID NEK3 ANLN NPM2 MPPED2 C15orf61 ABHD14A SFTPA1 EIF2S3 TSLIG1 STX16 KCTD4 SLC7A11 WNK2 SURF1 BTBD8 CTSK SETD3 E2F1 NOL6 SEMA4F MIEN1 RGS22
POMT1 NR2C2AP TRPV1 ATP2A3 GXYLT2 TIPARP DHX29 PSMG3 MLLT10 PPP4R3A RBFA CUL4B GALK2 NIPBL ARMH1 IGLV2-33 ZCCHC8 MZF1 DNM3 BICDL2 GRIN2A PTPN1 CCL18 KHK ZNF41
THOC7 SYNGR2 CTTN NCBP2AS2 UBOX5 HPCAL1 ISY1 ZNF697 CCR3 KIAA2012 CD302 SKOR1 STK38L VMAC CFAP221 GSTM1 KATNAL2 GAS2L2 PIKFYVE E2F4 ZNF317 MATN2 PRPS1 ATG4B ZNF175
SRSF5 ACBD7 FAN1 AFDN GRIN3B PRPS2 TRAJ14 ZBTB40 CEACAM6 LINGO1 TRAJ50 DMRTB1 LGI1 MED4 CCT8 SHH TNKS2 TTC36 COG7 C11orf42 CACYBP CLCN5 KIAA0040 U2AF2 MXD3
LRPAP1 RNMT MMS22L HDHD3 HSP90B1 C19orf25 SUPT7L VAT1 CCL28 RRAGB TOR1AIP1 LMOD2 AQP3 CCDC149 FBXL6 TGFBR2 RAPGEF3 FZR1 RNF11 KLHL36 APOBEC3D BIRC5 GBA1 SHPK MAPK4
HIRIP3 ZNF439 DNAH8 GSTO2 CACNA1G PRKCQ SLC17A5 C1QTNF2 DUSP16 TUBGCP6 EVI5 OR8U3 ZNF555 BLOC1S4 KLHL7 CSTF2 APOBEC3A IFT57 CCDC74B HPS6 GABBR1 BCL2L13 LYPD1 TSACC CAPS
TLK1 TMEM164 SCMH1 PPP1R15B TFEB BCOR NTMT1 ETNK2 VMP1 BPIFC LIG3 SESN1 CALB2 AADACL2 ZBBX SPG21 VMA22 BLID NRDE2 TSHB SSR1 RFX8 NDNF NOL8 PAK6
PCDHB14 CELSR2 ATG9B PIEZO1 SLC35B1 MITF UQCC4 EPHX2 MAP3K14 NDUFS4 BAIAP2L1 NCF2 HIGD1A TEAD2 CGNL1 HSP90AB1 KLHL28 TRNT1 KRT10 NDUFB10 MUL1 RGCC CPEB3 TENM2 FUT8
DDX41 CROCC PDE6D EME1 LRRC15 RELL1 MACIR DNLZ MME EFL1 CYP39A1 CDK13 MCUB RFT1 UBE4A SSB PTK2B STX3 TNFSF18 HTR5A MBIP IKZF5 ZFTRAF1 CPSF3 PSMC4
SNX9 CDKL2 SNX33 SGIP1 ABCB1 MAGEB2 MYBBP1A DNAAF8 SGTB PPP2R2A HEATR1 ZFYVE16 CCDC122 TRAV5 CYFIP1 CXCL3 L3MBTL3 PGK1 SIGLEC8 RAB42 PLD3 TWIST2 SAMD3 PARP8 PP2D1
TEX30 PALLD SLC39A5 RAET1L SRPX ALG10 ZNF875 SPINDOC OR51E2 SYNJ2BP NDUFA13 RANGRF NADK LRFN3 NANOS1 ASB2 HDHD2 TLE3 ZSCAN18 MEX3B GINS1 ABHD16A CHSY1 TRPC3 HOXC10
NISCH NAT16 GJB4 GAPVD1 DHFR2 IDH3A ACTR5 DSCC1 TEKT2 TCF7L2 GPATCH2L ATP5MG RPL14 AEBP2 CFTR GFRAL PLAC9 SRP54 CP PCGF6 C6orf141 CASP8 ANKRD12 TMEM45A SPTBN4
SULT4A1 NDUFAF5 C6orf47 TMEM68 ALDH9A1 ERCC8 SLC39A1 PRELID1 FAM220A DHRS1 COQ8A SCGB3A2 C19orf67 OARD1 METTL26 C3orf36 OTOF SH2D3C TMCO1 PGBD4 SIRPA WDR25 BEST1 TNFRSF11B NKX3-1
CYB5R5 POR MED13L FOSL1 VASP LDLR TAFAZZIN PARD3B RPSA DUSP10 ZNF670-ZNF695 KLHDC4 CARD9 ATP1A4 ADM INPPL1 POLR3A AP2A1 RPS20 MTRF1L HIVEP1 SLC22A6 DGAT1 KIF4A ABCB5
INHBA TTL DAPK2 LY6E CCDC90B KLF5 TRAK2 ARHGAP27 COPG1 LAMA5 PAPOLA KIF22 ZBTB17 TIGD6 KCNC3 SETDB1 DAGLB ZHX3 SLC34A1 NUDT16L1 ADIPOQ PDE3A PCK2 PCF11 SP8
ANGPTL1 SLC35E4 HMG20A NAXD SLC25A46 SLC38A11 ABT1 GALNT13 RASSF8 MACC1 SOX15 FSBP SDF4 HAVCR1 MYO1D CMTM6 BCDIN3D CCDC188 SNU13 CAMK1G WIPI1 NAA30 MRPL43 ACTL6B ATF2
MRPS35 SORBS3 CSNK1G3 IL31RA IGLV7-46 ARFGAP2 NCKAP5 ZBTB44 DUSP28 SMDT1 SHPRH TACR2 ETS2 PDYN CCL3 BEGAIN GTF3C2 EPHA10 SH3BP4 HGS IL13 NHEJ1 PFN3 TRMT61A LCN10
DRC5 ZCCHC4 DPH2 ALG10B SLC7A10 MEGF6 ADAM15 GRB10 CRH TULP4 NDUFB11 MAP3K20 IQCC VEGFA FAM78A ARMH4 ZFAND2A SPEF1 IGLC7 CEP97 MLLT6 MTCH1 SPAAR STC1 RASL11B
TREM1 SEC62 RNF41 MSH2 ADCK1 POSTN TNNT1 NUDT4B RAD18 CEP128 C14orf180 GPR20 PSEN2 DNHD1 CYSLTR2 ZNF891 TNFSF4 SEPTIN4 OSBPL6 COX7A2 PDLIM7 FAM3A KCTD12 PRKG2 BNIP3L
ABI3BP LMO1 SYTL2 KRT79 SPNS3 MYT1 GPR42 ST6GALNAC3 SMIM3 SLC39A6 NECAB3 MAPDA RAB7B SCML2 TXNL4A HCN3 ARFIP2 N4BP2L2 LIMK1 UGT3A2 SCAMP2 PIGBOS1 KCND3 LRCH2 GBE1
SPAG8 PAIP1 NCKAP1L KCNH2 BANF2 ZC3H6 TFIP11 PPM1A TMEM117 CFAP74 ADGRE1 TRAJ54 TAOK2 SIGLEC9 RGS9 ARMC10 ZP2 GUCY2C ZNF341 RAP1GAP MFAP5 SLC39A11 ABTB3 CLIP4 RAP2C
SPICE1 MUC4 APRT IMPG1 ZYX SLC2A5 TRDV3 WDHD1 HABP2 SLC18B1 SLC35B3 PFKFB1 C6orf120 NAV3 SLC4A10 PCGF2 TNPO3 DLD MAG SCOC GK5 PPP1R35 SIGLEC6 CMTM5 SAR1A
IRF2BP2 RABEP2 LRRC63 RUMY2 CASP7 CDCA3 PRXL2B HSPA1L TUBA8 PRRG2 TMEM275 MTARC2 DDHD1 SHQ1 FAT2 INTS9 SLC50A1 GRM1 CCDC125 ECD ZNF805 PABPC4L TMEM65 FLVCR1 PITX2
ZNF146 PDP2 NBPF14 GPR37 FOXRED2 ABCD3 OR7D4 CCDC182 GRIA4 IRF4 ODC1 F10 FITM1 TPGS2 ADH4 NECTIN1 ADAT1 CEP19 CTSW CYP2D6 NUP133 KCNB2 EFCAB10 NT5C3A KLRC2
SH3GL1 TINAGL1 INKA2 NEK2 CHST13 DNMT3A TRIM52 MED19 C19orf12 LRRK2 TIGAR LEMD3 CLBA1 SLC25A21 DCK URGCP MALL RPL10A TRIM42 TYRP1 TIA1 PRDX5 HAPSTR1 PCDHGB2 TTC21A
SUPV3L1 OGFOD3 CERS6 CBX8 APBA1 TAF12 CD200R1L PPP3CC TBC1D2 SLC6A15 DLEC1 PIGW ZC3HAV1L DTNBP1 MVP SNAP25 NFAT5 EVA1A BBS7 CDK16 GMEB1 TCN2 NOS1AP ZNF827 SPOPL
RAB5IF MYH11 NPRL2 WASF2 APOE CSPG4 PRRC2A ST7L EXOC5 PLEKHG6 PPIH RCAN2 SLC51A GPBP1L1 PIP4P1 DMTF1 UFSP2 MGRN1 ADIPOR1 HSPA4L APOH ARF4 LXN EMD C1QL4
ORC2 SDC3 NPAS3 SCRN2 MEX3A PGAM1 RXFP1 RACGAP1 CLDND1 MACROH2A1 H2AJ VSIG1 ZFP64 PZP ARAF PRICKLE1 HOXC8 TTC19 POP1 HEMK1 ZNF223 PKIG TEX26 CBX1 TSTD3P
BNC2 TTC31 GNL3L NCBP3 GCFC2 RHCE DSTYK MB21D2 TRIR XTBD1 IL1RAP RBBP9 PGM2L1 ACTL7A CD22 MEIOSIN PATL1 LAMB4 TMEM100 PCDHGA11 OLR1 PLCB3 YJEFN3 LPGAT1 SNTA1
TUSC3 GAS2 VWA8 PLA2G4F KLHL13 LRRC28 NPR3 C2CD4C KIAA1549L CHST3 DRC11 SERTAD2 KRT80 TBX18 C17orf75 LRR1 SOBP DBNL CCKBR FGF14 SAMD10 SLC25A18 USE1 SLC17A7 RIOK1
C1orf210 TMEM202 METTL5 VPS35L ARMH3 SERPINC1 ZNF519 PLCB1 MAMLD1 BAK1 EBLN2 SLC5A9 RBFOX1 NCAM2 PMFBP1 NFRKB BRD3OS HCRTR1 ZNF529 ADGRV1 ACKR4 ZBTB34 ARHGAP12 TTC13 CAAP1
HSD17B2 CCNB1IP1 CIROP MVB12B LMLN ELMOD3 PTPN23 LPAR1 ELL2 GRPR MIER3 CA3 PWWP2B ATP2C2 RICTOR SKA3 RANBP6 DELE1 CGA TSGA10 AGR3 ABCA6 DIAPH2 OR51T1 LIAS
ZNF230 VEGFD ZNF563 LIN37 SF3B4 RPUSD1 CHUK ACSM2B CKMT2 AQP7 PIP5KL1 RHBDD1 AGRP RHOD LZTS2 EFEMP2 FAAH2 COG3 APLP2 PRDX3 INAFM1 BATF3 PSKH2 L3MBTL1 OR5M3
TXNRD1 PALD1 OR6P1 P2RY10 MGAT2 RNF126 SOX10 EML3 HNRNPUL2-BSCL2 PNPLA4 MYLK3 SORCS2 TGIF2-RAB5IF KLHL26 THTPA LRP3 ANXA7 PIP4K2A PGPEP1L FAM76B PRDM2 NFKBIL1 NLRP7 RHOJ TTC3
ZNF674 CALCOCO1 TFAP4 ANKRD17 TWF1 STRADA MED9 TMEM168 GNG7 SH3PXD2A PDE1C ABCB10 ACSL6 AKIP1 FBP2 SACK1A PALM3 ABHD14A-ACY1 GATB TMEM9 ATP13A4 CKAP2 SLC13A4 HEXB SWT1
MCF2L N4BP3 ZNF397 SLC7A1 RSBN1 POPDC1 PROC XPO1 CDH23 GPR132 RBBP4 GALE RBM38 DBN1 ZNF541 FOXG1 KRTAP5-7 VNN3P ELP3 SLC2A6 LMAN2 IRS2 PRKAB2 UBASH3A SEMA5B
FABP6 MMP26 HBG2 HSPB8 MARCHF6 MLF2 NAB2 GPC3 SLC26A2 ECHDC3 CLN5 RAB3A CAMLG SIPA1L3 WLS SPATA17 TDRD3 FAM89B VIRMA ATP8B2 NLN ADRB1 FANCA CD226 NPHP4
PHKB SPHK2 SMCO4 LIN7C FASTKD2 CETN2 ERICH1 VASH2 KRT3 RNF38 SPTA1 C17orf67 DERA SLC16A2 GMPPA DUSP22 EEIG2 CCDC71 TESK1 APOL6 MAPRE3 HDAC6 TOP3B ARTN FBXO21
ZNF468 NKAP SMIM7 MGST3 BET1L FLNC MRTFB ADRB2 APEH PTPN14 ATP6V0A1 ADNP2 AZIN1 UBE2W LYZL1 FABP7 MT-ATP8 DEFB1 DCAF13 MMACHC CHGA HMGCR UPK3B GTF2F2 MELK
PER3 GGT5 SEPTIN11 ADRB3 OR4E2 ERVW-1 MALRD1 DLX5 SRRM3 TGM1 THBD ABITRAM TMEM128 KRT27 VNN2 TIPE2 ZNF724 GATAD2A FUT5 TDRD7 PRTG GEMIN8 MT4 DDRGK1 TSC22D3
CUL3 NXPH3 WDR44 DOK2 MTHFSD GUCY1B1 ZNF620 FERD3L LY86 OR51E1 NUDT13 SGCD MRPL51 MARCKS MANF HSBP1 LILRB5 FAM20A YPEL2 MTX2 KIF20A CAST NMUR1 UBXN4 TEX19
CNIH4 MYO1A OR10H3 CDH11 TRAPPC2L ZFHX3 LITAFD LRP2BP ARF1 GJA5 NQO2 IL10RA ANKRD44 AGO1 DHX57 ABCB6 PTTG1 KBTBD8 FBXO7 TBL1X KLF9 HAUS6 CWC27 TMEM123 ZNF217
CDC45 MRPL39 CFAP43 SLIT3 CREB3 PHLPP2 PNPO HS2ST1 CA13 CC2D2B DICER1 FAM3C TLE7 PPP2R2B ZNF567 ZNF536 KRTAP25-1 PLEKHJ1 PEX2 TTPAL VPS11 WRN LEAP2 WBP4 ARRDC4
HNRNPA1L2 ERBB2 SEPHS2 ANKLE2 DSP ADTRP CR1L DRC11L ITPA NOP53 NKAIN3 SLC29A1 SHISAL2A CNEP1R1 CASP9 HAPLN3 TCEAL4 PDE12 SULT1C4 LRRN1 NUPR1 HOXB5 CCDC171 RABGAP1 PSMC5
ZNF808 CILP ACOT9 COX7A1 GAL3ST4 AOX1 MGST2 MMP11 GH1 FBH1 LRRC8A KDM4A PKD1 POLE4 SAMD12 RBP4 KIF3A SMIM23 RAB11FIP2 TCF20 RAI14 METTL9 MAP1LC3B MYCN MNMIP1
RMDN2 SLC1A3 THAP12 PAFAH1B1 KAT5 LTV1 F2RL1 ACOT2 TTLL4 FREM3 CPLANE1 PPIC MDS2 PTPRH SCN2A EFCAB12 E2F8 RAB5C TXNDC12 HKDC1 FYRD1 KCP OSR2 AREG KCTD3
HPSE ATP9B SDHAF3 OR10G2 MYMX MPG PRKCZ ZNF221 CLTA RNF31 ACTR3C CMC1 TNNT3 ASF1B COX7B FCRL3 ATF7-NPFF SMAGP ELOC CDKL3 LPP FIGNL2 IRF5 INTS6L ZBTB18
FOSB AGL PPP2R2C DACT1 RRP15 DTX3 ANKRD40 DNAI3 SIPA1L2 FUT6 HEY1 RPS26 ACVR1B CETP BLTP3B ABCE1 TMBIM1 PRSS16 PALM WWC2 PHF1 MYCL ZSWIM2 LRRC14 PLEKHG7
ITPR1 SIGLEC12 HYDIN RFC4 SBK1 TMSB10 ALDH1A2 SGMS1 DONSON ZNF611 USP3 BPGM TRIO ARHGEF10 ELAVL3 IFIT5 PAWR TASOR RPS25 NUP210L DPEP2NB NPHP3 NAA15 NEURL2 MORN3
PHLDB3 ZCCHC24 CTXND1 MTMR6 TUBGCP5 STAT5B NNAT LHX2 SPDYA WNT10A PRRG1 PID1 NLRP1 APOC2 INSM2 ACVRL1 HOXA1 RAD21L1 TRAPPC12 KLK6 PTPN18 TIMCC SLC66A3 BTBD16 CDK14
GANC HBP1 ARMCX3 TTC39C ZNF814 MOS CD55 LACTBL1 SLC4A5 GGA3 SNCAIP NWD1 AGTRAP ENTPD5 USP22 SND1 ADAMTS5 BTN3A3 MPZ CFAP52 SOD2 TSPAN16 NUDT5 RAB6C GZF1
RPL38 PROCR SEC31B POLR1D UBE2J2 TRIM11 ZNF44 PRKAR2B NKAIN4 ATP11B C11orf96 CSE1L PRSS50 CTRL FANCD2OS MX2 IFT140 ZNF488 KATNBL1 IHO1 ARAP2 CC2D2A ARL14EPL MOGS ITM2A
GATAD2B H2BC26 OPRK1 ZNF148 BEX5 PTOV1 SLC24A2 LPAR5 TBCCD1 DLL1 PLAC8 STX10 RUNX1 CDYL ZNF652 SLC9A8 RSPRY1 ALOX5AP NSMCE1 DPP3 EP300 EPOR FHIP2B KIAA0586 GLA
CDK8 ZNF280D CPD PADI2 UBA1 PRAP1 MPP7 SPATA31D1 CRKL SENP5 ENTPD8 C4orf36 MED18 RFK ALG8 MCCC1 C3AR1 FGF4 BARD1 PITRM1 HCN1 CMSS1 DSEL CDC16 CAMK1
C1orf226 NXF3 PTK6 SELENBP1 TSHR SEPTIN1 SMCR8 ARL4D GAD1 EPS15L1 SAA2-SAA4 SDCBP2 ARL15 CPT1B STMN3 PDS5B ZNF497 SUOX POLR2A ESYT2 KIR2DL4 CDCA5 TREX2 ALPK3 ZNF385A
TMC8 PDE7A NUP43 THOC5 FAM237A USP36 TIE1 RUNDC3A PIPOX SNX31 GTF3C5 THAP11 ZNF800 SLC38A3 MPC1 FGG DMC1 KCNC1 P2RX2 COL23A1 MMP9 SFXN1 PTPRN TMEM43 ASNSD1
LSMEM1 GLS GPR15LG IFFO2 CCDC121 ACAD8 MGA PLEK KLKB1 CFAP206 TM4SF1 PIGY RNF186 CREBRF HMG20B PITHD1 RECQL4 FGD6 LGALS1 VPS13B MRPS6 PCNX2 STING1 MBNL2 TALDO1
XIAP IL10RB TLL2 FBLN5 ZNF598 ASPM P2RY14 FTCDNL1 NSMCE4A PSKH1 NRBP1 PPT2 NPFF F11R BNIPL PSAP SMIM5 IFT56 PRR25 DENND6A PHKA2 FXN CLEC14A MRC1 CCNT2
AMOT FAU RXRG APOL2 GGPS1 TEX15 TRGV4 SLC38A7 MBD3 ATP8A1 PTGR1 SERPINH1 RFTN1 SMLR1 PIEZO2 UHRF2 SLCO6A1 FOXL1 BOLA1 SMAD6 RABIF ADAMTS9 CILK1 SPATA6 NOTCH2
RAB3GAP1 ZNF780B LMO7 ACTN4 VPS9D1 KLHDC10 PSMG2 STK17B GSPT2 THBS4 GNGT2 WDFY4 SPMAP2L NCOA7 ZNF114 AACS HSPA9 TRMT1 WSCD2 GPR62 WDR47 COPS7A SCAF8 TMEM240 LPCAT3
FIS1 AKAP4 GALP SACS PRSS51 KARS1 GLB1L MAN1A2 RPL30 CEBPZ RHO CNDP1 SLC2A9 MMP12 ZNF66 TRAV40 CCND1 AANAT MRPL45 RGL1 CFAP70 PKLR PAN2 CLIP3 PIK3R4
CSF1R UQCC3 PRR34 PRDX4 WIF1 ZSCAN20 NR1I2 LEKR1 EXOSC2 ARHGAP24 SVOPL POLR2H SSBP2 ZNF174 AAR2 PIGU UPP1 DACT3 HNRNPH2 OSBPL7 ETNPPL SOX6 PARK7 PTER SARS2
HOXD8 ZNF527 CDRT4 LRRD1 TIPIN ACBD3 QPCT ZNF449 SYVN1 WDR83OS APBB1 PRDM15 ADCY5 COLEC12 LAGE3 SHOC2 ALDH1A1 UPF2 KIR3DL2 DENND10 GALNT9 HCN2 UPB1 NPM1 CAVIN2
CACNB2 GALT MASP1 GBP2 ZNF416 PMP22 CSNK1E PRSS55 LDB3 RAB13 CEP72 LAMA3 BRWD1 AP3B1 VTCN1 PRCD PLA2G2C ZMYND12 BATF2 ARCN1 RAB32 IP6K1 RPL22L1 CHMP3 PRDM11
UTP23 KDF1 ATG2B ECSCR S100A11 SREBF1 GRAP2 PAPSS1 ZSWIM7 ACADS PNRC1 IGFLR1 FNDC3A OLFML2A ANXA2R XAF1 EFCAB8 SNAP91 MAD1L1 TRAJ29 PSMD1 ACADM HSPA5 AMH FAM43A
PURG MTMR11 FAM117B CLDN14 UNC119 FGD5 PGBD2 HOXB7 ZNF256 L2HGDH MPC2 ZNF415 TBC1D13 VAV1 AMACR ZNF345 KCNQ1 ZNF549 ATP7B LRRN3 RASSF1 VWF ZNF227 MRAS PKIA
IGSF21 PRSS41 DFFA SUV39H2 CHD1 FOXS1 SLC9A1 RAD50 TP53INP2 UBASH3B FOXM1 CST9 ST7 KRIT1 FAHD2A AK2 MED12L BEST3 ELMOD1 CNNM4 SPIN2A NINJ1 TSLIG2 UCK2 SNX6
SULT1A2 RPL8 ZNF2 GPAT3 LDAH TPCN2 BCL7C H1-4 RIMOC1 PDCD11 THBS1 SCGB2B2 RETREG3 TSNARE1 CXCR4 FABP3 EIF2B1 RNF17 SERPINA3 RCL1 BUB1B COG8 LIN7B ZNF354B ZNF212
TRBJ2-1 NHLRC3 RXRB ARSL TCP11L1 COL22A1 NRSN2 RGL2 BPNT1 CSMD1 EVI2A EPB41L4A ZC3H4 ZNRF3 RRP9 BCORL1 PLXNC1 ARFGAP3 SIX2 ZNF677 CCRL2 CYP2U1 C7 TMEM243 CHKB-CPT1B
BIRC6 BDKRB1 DNAH5 RASA3 DRC12 SPP2 PXMP4 CLDN7 RAB4B CDIN1 ANAPC10 PTPRJ ZNF367 TBATA PAQR4 NPLOC4 STX19 HCFC1 MTA3 GPANK1 MED16 SMIM26 DNAJC15 AARS1 BBS12
MIS18BP1 ADAM9 DEPDC7 TRADD GSTO1 SRGAP2 SDE2 ANKK1 PDP1 CPS1 ZNF250 SCAF4 SIN3A STAB1 OR51D1 HERPUD1 PLEKHG2 KLK9 OPLAH ZC3H10 COQ10B ATP23 GYS2 HNRNPA3 FBXO47
PROM1 MOAP1 TEDC1 MAP1LC3B2 GOLGA4 STIL ESD BDKRB2 TPD52L1 COLEC10 CERS2 SPARCL1 ZNF251 FOXF1 VWA7 ACBD5 PPBP REM2 YEATS2 CTSH ETAA1 TNFRSF1B TRIM6 LRIG1 SETD4
PRAM1 TSG101 STUM ATF6 ZNF292 KCNK10 SCML1 TULP3 MMEL1 NHP2 KLHL31 GDPD4 SLC60A1 AFG3L2 XK ZNF404 ZSCAN30 TRPC5 ANKRD28 NPIPB8 STXBP3 SVIL ACSL5 TXN2 ESS2
TRAF4 HIVEP2 ILK THAP8 DPEP2 FLYWCH1 TNNI3K TSNAXIP1 PRMT9 SLC37A2 STXBP6 ATP6V1G2-DDX39B GDPD3 COX16 PLXNB1 IKZF4 DCUN1D3 SMIM32 POGK MSRB1 ZNF180 VEZF1 NUDCD1 CALCRL FSAF1
RRM2 ZNF284 ZNF451 NME5 PKDREJ MYL12B YTHDF1 RNF141 CBX2 ZNF77 CCDC146 ARHGEF26 HAUS2 DLEU1 PKIB ODF1 SFPQ TNIP2 ARPP19 NCOR1 ICAM1 CACNG7 DRC4 KPTN CHMP7
FAM78B SELENOW SLC35A5 ALX3 ZSCAN26 SLC6A13 DAP3 NUDC PPP2R5E GNLY SMPD1 KYAT3 PRR27 DNAJC11 TULP1 RASSF6 TMEM161B TECPR2 SRD5A3 P3R3URF-PIK3R3 ITGAD SGK2 APH1B PTPRR SCN1A
GTF2H4 MYO18A COL25A1 AADAC AEN DHX40 ROS1 PLBD1 TIMMDC1 IQCN STPG4 CST3 NLRC5 HS3ST5 SBK3 FIMP1 KCNK16 TMEM108 ATRX SOCS5 UCHL5 CDK2 PSMD11 DLST NRXN2
ATP6V0D1 SCRT1 TBP ZNF552 HMCN1 DCAKD CYP7B1 TRPC7 RNF10 C1D RAD51 KTI12 LRP12 RAB3D VSTM2L USP26 DPP6 CCDC34 NSD3 PCDHA13 PNN ZGPAT TCTA PRPF3 DNAH7
DRC1 CHKB GORAB ITGA2B TMX3 ZNF441 CFAP47 SPATA20 NAV2 NAGK MGLL PLAC8L1 EMILIN1 SCN9A DHDDS KRTCAP2 KCNQ3 POLRMT KCTD8 ZNF831 KIRREL1 ALKBH2 RABGAP1L HCLS1 USP7
C8orf74 NR2F1 GTF3C1 CS CEP120 FBXO4 ATG4D IK BCL6 ABCA4 ATG16L1 RPN2 APOBEC3G GSTA2 LYSMD1 FXYD3 CHRNB4 EDF1 LAPTM4B TXLNB APOBEC3C TAF7 ADCY3 MYO18B ANKS3
FBXO8 MYEF2 CD86 YIPF3 FBXW8 SUSD1 CBX4 DHRS13 PSME2 LRRC8C SNUPN SMIM36 DNTTIP2 CXCL8 QRFP MTRF1 TOM1L1 B3GNT5 GLUD2 GTF3C6 CERCAM FAHD1 ARHGEF28 LTA4H CPPED1
USP24 LMO3 ALKBH4 ATP5PO BAIAP2 SELENOS CALML6 ASB10 ALMS1 HSD17B14 COX20 BRPF1 ATP2A2 NLGN4X EIF5A2 ORC1 TBC1D10C TFAP2B WBP1 GLUD1 SFR1 CDX2 UBN1 POLG TMEM129
GLRB SUSD5 PYDC1 TMEM140 PIK3R6 KDELR1 MIXL1 ZNF321P ANAPC2 ANTXR2 HSD17B3 NT5DC1 ANKRD20A8P HPDL CUX1 CD28 NCAM1 RETN HOXA4 P2RY4 PPIL6 SULT1E1 GEMIN4 FAM222B GABPB1
DRC7 GNE PDGFRL PDE3B REG4 SLC25A14 ZNF777 SECISBP2L SACK1H ATP6V1H CHST8 TST MARVELD2 CKB ARMC1 POLK CGN TGDS ARFGEF2 KLHL3 ADH1B ATP5PF LOXHD1 F2RL3 PSME3IP1
BTD SLC25A47 PLPP6 NMBR OCC1 TMEM63A ITGA6 CIROZ EIF4H STX5 KRT18 AGK CCDC68 CDON ZNF14 PRPF18 TESMIN PRICKLE3 TMED7 SLC39A13 GPD2 MLX CTBP2 UNC45B SMG7
PAXIP1 STEAP2 DYNC2H1 ZGRF1 HERC4 PACSIN1 TM9SF2 RAB3B CMTM8 ARL8B EPB41L2 MXD1 MZB1 APOO ATP13A2 TBKBP1 TRPC4AP TSLP EMC6 GLB1L3 TEX55 SAA2 MYT1L SPATS1 SLC1A1
PDIA4 FGF1 CD320 RPS3A ING1 SPARC SECISBP2 LTB4R LINC02693 C5orf52 IMP4 NUS1 RCC2 SENP3 HIP1 BMF IGFBP1 KLK4 CRISP1 C16orf86 CLIP2 MAST2 ZNF638 ZNF660 SLC39A8
SAMD13 CNBD2 NUSAP1 PI16 ARRDC1 GPN3 CCR10 PLAGL2 TRAJ41 MOB1B TNF BKGD RS1 TGFBRAP1 CYP2E1 POU6F2 USP41P C1orf216 LGMN SACK1D OSCP1 PMPCA TRAPPC11 ALKBH8 TBC1D22B
MRPL47 CYB5D1 TMLHE EMC7 LRRC3C PKN1 IL17RC TBCA PPP1R13L TUBA1B SMAD3 NPAS1 TADA3 PACRG KNOP1 LHX3 FAABTP STRN3 CHD8 TPR NRN1 DNAJB11 ARHGEF10L SHROOM4 ZBED6
C1QBP MTSS2 IGFN1 CLEC4E GGH N4BP2L1 CYGB FABP9 MMP24OS CLEC6A HINT1 LRGUK HIPK1 RANBP10 GXYLT1 AVEN ATG4C SKAP2 UMODL1 PTX4 CSTF1 BMP2K FBXL8 ABAT CNOT6
TNC SENP2 ZDHHC3 DEF6 SPIRE2 MPPED1 TMTC1 SLC52A2 LOC730098 TBC1D22A PPP1R1A KRTAP13-4 LMAN1 ERLIN1 ZFP82 PHF12 HS1BP3 MCCC2 PPA2 ZNF584 CCDC18 PANK1 NOP16 UNC5CL FGGY
MCM6 CAV1 RUFY3 ELMOD2 ANKFN1 PSORS1C1 CKLF RGL3 MOK ACSM4 ELAC2 TP53BP1 PGF LGALS3BP LARGE1 MAD2L2 UGT2B11 ARIH1 TRBV20-1 ZP1 ZNF839 RPP38 CDR2 MYO1G RILPL2
POMGNT1 DDX42 RPGRIP1L AGTPBP1 PSMD14 GLIPR1 TERT FPGS VGLL1 IQUB STAP2 PPIG RABL3 LRRC4 TSPAN4 LRRC34 METTL22 CASP2 SLCO5A1 SLC7A8 JADE1 TFF2 ETFDH SMC4 CNR2
GRHPR OR4N5 GATA4 LAMTOR2 COL12A1 EDNRB DTD2 PCED1B PPP5D1P TINCR B3GALT6 KLHDC1 KCNQ2 CSRP3 GPR156 EPB41 LTB NREP B4GALNT2 RAB11FIP5 FAM180B CASZ1 GRIK4 PYGL GCNT3
NFE2L2 SLFN12L DESI2 ZNF639 BABAM2 KCNS3 PARP14 COX6C DIAPH1 ATP6AP1L USP18 RASSF3 SEZ6L KCNAB1 COQ5 F13B ATCAY KDELR3 RTTN CLDN2 XPNPEP1 OLFM1 KLB TANGO2 PPM1D
TH RPLP2 SLC19A3 STK32C PJVK CDK6 CAPN13 DOK4 BDH1 ALOX15 PKP4 NR3C1 HSD17B6 EPB41L3 RNF19B COPS4 SLFN13 CYP11B1 PRRT4 JOSD2 KIF21B TRBV30 C1R FAM193A PAAF1
OSBPL5 SKA2 LRRIQ3 PON2 C8orf48 KCNK15 SYT16 UGGT1 SLC38A10 IL1R2 NFYB COPZ2 PSMD8 CASKIN1 NOAZFP RHOT1 APOBEC2 SPOCK1 LRP4 CCN1 CABIN1 PLIN3 HDAC10 TMEM237 LMBRD1
CEACAM5 RAB29 DDX10 TNFRSF11A STARD4 FBXL17 ARL6 LARS1 ZBTB37 PABIR3 ZFR SLC30A6 KCNMB4 CSNK2A1 MAGEE1 RINL FUZ ACKR1 SERPINF1 RHBDL3 NCKAP1 TRBV6-2 C5 ZBTB21 UBE2J1
STYXL1 PRKCA SERP1 TXNDC5 VCPKMT POFUT1 E2F5 SPA17 KNSTRN MAST1 SMIM9 NEK7 TLR3 TRPC4 TRAJ42 SMAP2 AKR1D1 WASL ERRFI1 CLCF1 KCTD11 BTF3 LOXL4 MAST4 GRAMD1A
CCDC170 EFNA2 SAR1B CPM GCA PSMD12 RBCK1 DUS4L SEMA3A SCARF1 PUM3 NCSTN PTGES2 PAQR6 NUB1 TFG SEMA3B POLDIP2 CD300LG EIF4B ARL3 EMP1 MRGBP IFT43 ILKAP
